WDFY4 (Homo sapiens): relations recorded in curated interaction databases

WDFY4 interacts with APBB1 (IntAct) [PMID 24284412]; CUL3 (BioGRID) [PMID 25011449]; NTRK1 (IntAct/BioGRID) [PMID 35384245]; OPTN (IntAct) [PMID 32814053]; PLOD1 (IntAct/BioGRID) [PMID 30021884].